Gene list: Node
Species: Homo sapiens
Database: Enrichr library Jensen TISSUES
Set type: genes or proteins expressed in a tissue or cell type
Resource: http://tissues.jensenlab.org/

Genes (10):
ACOT11 ATN1 BCL2L10 HMGA2 MT-CYB MT-TF OPN1LW POLR2A POLR2B RPS16
